MP_ABSENT_BRAIN_INTERNAL_CAPSULE
Mus musculus, MSigDB 2026.2.Mm, Mammalian Phenotype Ontology

absence of the area of white matter in the brain that lies between the lenticular and caudate nuclei, and contains a group of myelinated ascending and descending axonal fiber tracts that connects the cerebral cortex to the brain stem and spinal cord

Exact source: MP:0008129

Members (7):
- Fzd3 (frizzled class receptor 3)
- Psph (phosphoserine phosphatase)
- Rpgrip1l (Rpgrip1-like)
- Islr2 (immunoglobulin superfamily containing leucine-rich repeat 2)
- Celsr3 (cadherin, EGF LAG seven-pass G-type receptor 3)
- Ttl (tubulin tyrosine ligase)
- Fbxo45 (F-box protein 45)
